Organism: Homo sapiens
Source: Rat Genome Database disease ontology annotations
Evidence codes: IAGP association of genotype and phenotype

Genes annotated directly (1):
- ALPL (alkaline phosphatase, biomineralization associated): IAGP from ClinVar PMID:25741868

Disease: Multiple Fractures
Injuries involving the breaking of either several bones or one bone in two or more places.
Identifier: DOID:9007618
Synonyms: multiple bone fractures; multiple fractures
Parent terms: is a Multiple Trauma; is a Bone Fractures
